Organism: Homo sapiens
Source: ChEA3 tissue library, lymphatic
Content: genes co-expressed with the factor in samples of this tissue

Co-expressed genes (300):
MLC1 SOX2 TRDV1 XKRYP7 RP11-357E16.1 RPL7L1P8 PRSS33 XKRY CA1 CRYGD SLCO4C1 HBD SVOPL PRYP1 LGALS9C IGDCC3 ITGA4 TRGV5 ODAD2P1 LPAR3 LMO4 TMEM178A PRY AC007742.3 ELOCP26
PRDM16 SEC31B CDK6 RP11-748L13.7 AKAP5 RP11-432I13.5 RPL22P5 STAU2 PRSS21 KRT18P62 HBB TOX KIR2DS1 PRSS57 TRAJ60 KCNQ5 KIR2DL5A EZHIP IGHJ2P NDUFA5P10 WNT8B WDR7 TRDJ4 CRIP1P2 TNFRSF9
RARRES2P1 BMP7 HSPA8 ILDR2 RP11-640M9.4 GBP6 ABHD17AP6 TRBJ1-1 UBASH3B SYNPR KIR3DS1 CDY5P CDY9P TRBJ1-4 AMER1 ADARB1 RMP64 LGALS9B CD247 USP44 AKR1D1P1 KIF14 SMIM24 CRYGB SCDP1
NRROS ITGAD EOMES PRKCH CUL1 CDCA2 KCNA4 TRBJ1-3 CMC1 CKAP2L TRGC2 TSHZ1 COX10 SMC4 NUSAP1 NUDT10 CRYGFP LCP2 THEMIS MPO ASPM KIF18B OFD1P1Y MKI67 EIF1P4
LY6G6F TOP2A NCAPD2 CYRIB BUB1 TRBJ1-5 RPS2P55 GAPDHP48 PREP SACM1L TSHR SLC7A3 REG4 P2RY11 DEPDC1B CDCA8 SGO2 IKZF2 RACGAP1 KIF15 DSCC1 FMN2 ARHGAP11A NTRK1 MAML3
SKA3 IGHVII-46-1 CCNB2 KNL1 DTL GTSE1 RP11-723O4.6 AGGF1P3 ORC1 CERKL CEP128 SLFN13 TTK DR1 DLGAP5 NCAPH TPX2 DEFA4 LCP1 KIF11 ALG1L11P OPALIN MRPL16 KIF24 FBXO5
NUCB2 HMGB2 GPR15 RARRES2P2 RP11-372E1.7 TTF2 STIL CCNA2 GBP5 OR10K2 GPRASP3P1 NEIL3 ATAD5 ARPP21 CIT VWC2L PRR32 RPL7P45 HNRNPLP2 CENPVL3 SMC2 EI24P2 UBE2C ASF1B NEK2
TRAJ61 HJURP RRM2 CDK1 LRRC61 UQCRHP1 TRBC1 PTGR3 PCLAF CELF2 RP11-114N19.5 GYG1 CDKN2C STIP1 CCNJL TRAJ11 KLRG1 EGFL6 NUDT11 NMNAT1P1 RPL17P3 GTPBP8 CA7 FANCI ESCO2
RUMY2 AURKB TCF12 ERI1 DOCK10 HIPK1 HIGD1AP18 H4C3 PGBD4P1 CDC25C EXO1 PLK1 LCK EXOC4 ATAD2 SATB1 TRAJ40 ABRACL RP11-46I8.4 RP11-38J22.2 ABCF2P2 KIF5A SH2D7 YARS1 OR10T1P
FASLG S100PBP RP11-100G15.7 PLK4 SUB1 WDR62 TMEM106C MPP1 PRTN3 RP11-151M7.1 ZBTB2 TRAJ57 ELANE USP1 FAM90A3 TMEM200A CYFIP2 CDC20 TFDP2 DNTT TRGJ1 TRGJ2 ESPL1 AC007253.1 HNRNPC
TRAJ38 KIF2C MTCO2P1 ARHGAP19 CENPP DPF2 HENMT1 PRYP3 BRIP1 ATF2 USP32P3 MCM7 MCM2 PLPBP GINS2 CD8B2 NBN H2AC14 LBH AC024162.2 CD244 TBC1D19 E2F2 CD38 CENPE
KIF18A CIP2A H2AC8 RP11-666F17.2 DRP2 PRSS30P KIR2DL4 DEK STARD4 BUD13 TRAJ51 RGS6 TRAJ49 DCAF7 HNRNPA3P11 CDCA4 PCSK5 KIFC1 FEN1 CHRNA3 RAD23BP1 FBXO43 MTBP MAD2L1 TRBV6-7

Transcription factor: RORB (RAR related orphan receptor B)
